GO term: tumor necrosis factor receptor superfamily binding
Species: Canis lupus familiaris
Database: Gene Ontology annotations
Description: Binding to a member of the tumor necrosis factor receptor superfamily.
Identifier: GO:0032813
Synonyms: TNF receptor superfamily binding
Parent terms: is a cytokine receptor binding
Child terms with annotated genes: death receptor binding (10); tumor necrosis factor receptor binding (25); CD40 receptor binding (2); CD27 receptor binding (2)
Aspect: molecular function
Evidence codes: IBA biological aspect of ancestor; IEA electronic annotation

Genes annotated directly (1):
- A0A8I3NB07: enables, IEA; IBA

Genes annotated directly: enables, IEA (4):
- TRAF2 (TNF receptor associated factor 2)
- TNFSF18 (TNF superfamily member 18)
- FADD (Fas associated via death domain)
- TNFSF4 (TNF superfamily member 4)

Further genes annotated to more specific terms (30):
TNFSF8, SIVA1, NGF, LTB, NTF4, EDA, FASLG, TNFSF11, NTF3, A0A8I3MTT2, TNF, RIPK1, TNFSF15, TMBIM1, HSF4, TNFSF10, TNFSF13B, CD40LG, LTA, TRAF4, TRAF3, BDNF, TNFSF13, TNFSF14, TRIM37,
TNFSF12, FEM1B, TRAF5, TRAF6, CD70
